# EMX2OS

Organism: Homo sapiens
Source: miEAA, NPInter mature

microRNAs (12):
hsa-miR-4429, hsa-miR-665, hsa-miR-490-3p, hsa-miR-1197, hsa-miR-320d, hsa-miR-129-5p, hsa-miR-129-2-3p, hsa-miR-328-3p, hsa-miR-320b, hsa-miR-320c, hsa-miR-330-3p, hsa-miR-409-5p
